Gene list: H3K4me3_Stomach Mucosa (part 1 of 2)
Species: Homo sapiens
Database: Harmonizome dataset Roadmap Epigenomics Histone Modification Site Profiles
Set type: histone modification site profile
Association: gene-histone modification site profile associations by modification of histone near gene in cell or tissue
Measurement: histone DNA-binding by ChIP-seq

Genes (4617):
AIMP2, EIF2B2, SETD3, POLM, LINC02875, ZNF677, SUGT1P1, WWC2-AS2, STOX1, GPS1, CIB2, LPGAT1, ZP3, GLB1L2, ZNF689, NT5C3B, EMC4, PCSK7, RECQL4, CEP19, GTF3C2, GRAMD1C, APBB2, ZFYVE9, RTL6,
PROM2, HEATR5B, SELENOT, TOX4, HERC6, H2BC6, MBD3, MPP1, ST7L, BCL2L13, DARS2, TAF1, NAA60, RASA2, WWC2, HERC5, PCMTD2, METTL16, AADAT, UBE2E2, DHX38, SHC4, UGGT2, COPS3, TXLNA,
TSN, ECSIT, SCN3B, TOMM5, SMPD2, WDR91, SNORD50B, HCG25, MED22, ABCC1, OGG1, MIR636, IPO7, FSTL5, ZNF81, RPP40, NPNT, BTBD19, TRAF7, DPP9, SGTB, CBX7, ETFA, WIPI1, PMS2P4,
CD8A, BABAM2, TRIM23, ACAD8, MARCKS, COP1, KIAA1143, SRSF9, FBXO30, COG8, LIN52, TAF1D, RPL35A, RAB6B, ZNF440, POM121, TRIM35, ZNF629, CCDC144BP, PIGA, GREB1L, PSMD9, RNU6ATAC, SDHD, ARHGAP22,
FTH1, FADS3, CD274, G6PD, AUNIP, FEN1, LYSMD4, GGA2, CC2D1A, HCAR1, CFAP298, DTWD1, ZSWIM2, AP2A1, AGO3, SPATA7, ACP5, KLHL22, ODAD2, SLC4A1AP, TNKS2, NFYB, GHITM, MRPL19, GPR68,
IFT74, EOGT, TMED1, PPP2R3B, TMEM219, ATP6V1C1, C17orf75, CNPY2, RELB, MIR3655, APOL6, PDXDC2P-NPIPB14P, SUV39H2, CLASP1, PCDHGA3, ZNF155, ITGB3, B3GNT7, SNX4, TOX2, BPNT1, TMOD2, SEC22C, GJB2, IRAK1,
HDGFL2, CCDC102A, SAP30, AURKA, PIN4, ATP5MJ, LOC100630918, PTMS, RBAK-RBAKDN, RNF113A, SLC25A12, ARMC3, HTT-AS, CDC27, HELLS, COMMD2, U2SURP, OSBPL8, KIRREL2, TADA1, ASAP1, ZBED8, RTN4RL1, PLEKHH1, MZT1,
GATD3, NOC4L, TCAIM, VAMP2, ZNF491, RIBC2, PTPDC1, MCUB, PDSS1, BNIP1, OCIAD2, ZNF780B, FBXL18, KCNQ1OT1, GPN3, RAVER1, CBY1, HEMK1, C1orf226, ABCA2, SRP68, THSD1P1, LINC00482, CRACDL, AP3M1,
GAL3ST4, ZRSR2, PRKCQ, DDX52, VCPKMT, ALDH6A1, GET1, PEMT, LOC100507564, NDUFA12, CHST15, XRCC4, ZNF808, ATP5F1C, CDIP1, SOD1, SLEAR, PFN4, UACA, DPY19L2P2, SPCS2, IGFBP3, SUGP2, RASSF7, ADAP2,
EMB, MYCNOS, ITGB3BP, TACO1, DPM2, RBM7, TBC1D9, KCNT2, NAPB, ERI1, ZNF623, WDR7, CAND2, UBE2F, LOC100272217, RAD52, LMAN2L, ERCC6, TMEM107, FOXO4, LDAF1, PPIL2, EFCAB13, COX11, DCAKD,
RAD51, ANKRD13D, MPHOSPH10, DNAAF4-CCPG1, CNPY4, IL1RN, MTCH2, ADORA2B, TIMM10B, UCHL5, DNAJB2, EOLA1, SCN4B, STAG3L4, ERCC2, RABEP2, PLEKHH2, TSC2, PGPEP1, MOGAT1, BTN3A2, FBXO38, NCLN, RNF170, ZC3H12C,
TMEM229B, SMARCD1, UBAP1, TRAM1L1, FAAP100, CHST10, GREM2, SEC61A2, SSU72, SNRPA, SLC2A4, POLE4, PPFIBP2, LSS, FAM161A, GCC2, MAGOH, FAM218A, TLR2, SLC10A7, PHF20, HOMER1, IGSF9, TRAPPC2B, RABGEF1,
MAPT, SAP18, LMTK3, UQCC3, GLMN, MICAL2, GYS1, ARHGAP42, CCDC13, C1QBP, ZNF142, TXLNG, NDUFV3, ACSL1, RPS6KA2, MAD2L1, PTDSS1, WDR74, IL3RA, PGAM5, RNF26, PDCD6, MTMR2, COXFA4L3, RCOR3,
STK32B, RPL28, LMBRD2, FAAP24, CAPN15, AGBL2, POMT1, TERF2, RNF166, H3C11, PPP1R13B, QARS, HECTD3, MIR760, CAPN7, ICAM1, OPN3, TSG101, MIR200C, POLR2D, FASN, YIF1B, FAM174A, CCDC190, VGLL2,
UFD1, WDFY3-AS2, SCLT1, CPNE8, SF3B5, EXOC3-AS1, GOLGA1, FKBP11, SHBG, ATOSB, DCTN4, NPPC, SCO1, MCTP1, PDK2, CENPS, ELK1, SUCLA2, RBMX2, HES1, FAHD2A, SRPK2, ARL1, VPS41, RBM34,
CT62, CLGN, PGM2, LOC100499484, LRRC61, XKR8, ADAT2, SLC34A2, TMF1, TBCC, OBI1, TRIAP1, DPP4, ZKSCAN2, ANKS1B, MTRF1, FERRY3, WIPF1, CRYZL1, CAPS2, ATP9A, KLHL26, NUDT9, ANKRD22, CDC14B,
BLVRB, NDUFA1, STK26, REG4, EREG, GHDC, PEG10, RPS20, MAGOHB, UBE2K, RSL1D1, FAM50B, DELE1, SLC4A11, TCEAL4, MYO5A, DLGAP5, SLC25A48, ELOVL3, MTMR1, SCMH1, RBM42, ZNF285, FIGN, COX7A2,
BMP2, STEAP4, NOTCH1, PRPF39, RSF1, SKP2, FKBP14, SOX30, DIAPH3, TCF24, GBA1LP, TFB1M, IMPA2, CDK8, SMC1A, GEMIN8P4, ACTR10, WDR54, APIP, CRABP2, VPS26C, SYDE1, CDC20, MANBA, BMS1P4,
DLEU2, RPA1, SLAIN2, SLC41A1, ULK4, PDK3, RAB11B, ST7-OT4, RBM24, ANAPC7, TAF13, RNF34, ZNF212, RNF216, PARD6A, RPL9, EAPP, DPF3, CXorf58, ARL6IP6, ANKRD6, PTRHD1, TBL1XR1, SLC6A4, LOC100506844,
ACOT4, TMEM50A, MRPL39, NDUFA2, HDAC10, CHUK, CHAMP1, GLRX5, HMOX1, RBL1, C21orf58, KRT18, FAF2, SEMA3E, RNPS1, SSRP1, IFIT1, AP4E1, MDP1, TSNAX-DISC1, CD99L2, FOXA3, POLR3H, MIPEP, SENP1,
SPAG17, ZNF846, ACACA, RAB20, PRRG4, DNPH1, CRELD2, CHCHD1, PCOLCE2, PINX1, PLAU, PCDHAC1, SLC2A12, DEDD, ATP6AP1, ABHD13, ZNF141, SNRPE, HGSNAT, CDKL2, SLC7A6OS, MTA1, ZBBX, CNOT9, HUNK,
HMCES, ACLY, ZNF674, GINS2, MAP3K13, GNPTG, PSMC3IP, PCID2, ANAPC4, GGA1, DDX21, RHEBL1, MAPKBP1, MIR425, SGK1, FGF10, PITRM1, DNAJA1, OSER1, MYO6, DAPP1, ZNF420, CAMLG, CABYR, MRPL20,
ELAVL2, PEX12, RHOQ, DNASE1L1, HECTD4, PTK2, PSMC4, SLC25A33, PHF14, NUP160, CHSY3, ERN1, STRBP, ACYP1, CRY2, ZNF500, SPG11, COPS2, IFT52, ERCC6L2, SKA1, PUM3, TARBP2, TOP3B, PCDHGB4,
ENTPD7, LOC728819, STX16-NPEPL1, SHCBP1, LOC100130950, MIR4645, TUBGCP2, AKT1S1, MIR4322, KRABD3, PKMYT1, MIB2, COPG1, PRORP, ADCK1, INSR, KRT10-AS1, MBTPS1, BCAS2, GPALPP1, ANAPC10, SPAG9, NUDT1, NUDT17, PRTFDC1,
ZBTB5, UBTD2, ADIPOR2, FPGT-TNNI3K, GPX7, DET1, PXK, LINC00265, HDAC1, LAMB2, PACS1, PWWP2A, SLBP, TTI2, CENPS-CORT, PTP4A2, MOCS2, LINC02913, MRPS11, MRPL49, SCAI, ZNF304, LMBR1, KIFAP3, ARMC2,
GLDC, PPID, GLS2, CD300A, PIGP, RPL32P3, NAA20, ZFP69B, SGMS1, SLFN12, PET100, LOC100288846, RBM43, RIMKLB, LRRC73, ZMYM6, XAF1, RSRC1, RBBP4, CLPTM1L, EFR3B, NDUFA9, ARHGAP5, HECTD2, TCN2,
PKN2, COQ9, RPS4Y1, EPB41L4A, MPPED2, RAB26, TUBGCP3, CISD2, LRAT, SEMA6D, HSF2, AP1S2, TESK1, SPATA24, AIFM1, MBOAT2, ANKRD31, PABPC1L, STAU2, H2BC21, LRRC25, MCPH1, ZFP69, PSMD3, IREB2,
FXYD5, NUP210, BRME1, ALDH1L2, RIN1, ELMO3, JMJD4, ZNF585B, GRIPAP1, KCNG3, FAM43A, PDP1, LOC286059, ME2, ZBTB20, RBP1, CCT4, KYNU, RAB15, DIS3L2, GMFB, ZNF215, SANBR, SPAG7, SLC26A4,
SENP2, DCUN1D5, MT2A, TCTN2, SLC71A3P, FDX2, RPL26L1, MRE11, CCL15, KLC1, CUTC, LOC728084, LETM1, MED20, NFATC4, CYP2U1, RAMAC, CAPG, TMEM234, MRPS2, MRI1, IGSF8, THOC1, AKR1B1, DHRS11,
PDX1, ZBTB6, SF3B6, RXRG, GAS5, HAUS4, ENTPD5, UNK, PPP6C, SLC38A9, ZMIZ2, STX16, CCM2, TTK, BLTP3A, VPS16, IRAK2, PAICS, ATP5MG, ZNF710, MZT2A, PNPLA4, GINM1, CTU2, NRF1,
PPME1, SMIM20, SNHG15, CKAP2L, ANKIB1, RFFL, VEZT, KCNJ3, CIZ1, BICC1, LOC652276, ZNF543, MIR2276, FRAS1, BBS4, ZNF204P, STRA13, CCNJL, SNORD29, MIS18BP1, SYNJ1, NQO2, USP48, FBXL20, PSRC1,
ACTR3, NPHP1, DIP2C-AS1, USP2, RMND5A, RDM1, MAPKAPK3, PALS2, SLC25A1, ZNF726, JAGN1, CIBAR1-DT, HPD, COPRS, ZNF707, MAP2K2, HMBOX1, SLIRP-OT1, RASSF8, AKR1C4, ATP6AP2, BAD, NRIP3, SSBP1, ARRDC1-AS1,
MIPOL1, TSLIG3A, ZNF354A, SCAND3, FN3KRP, NUFIP1, GOSR1, PEAK1, QPCT, NSDHL, FIG4, SPTAN1, AKT2, SRXN1, SLC35A3, DUOX1, PCCA, NRDE2, TMEM177, GNAI1, PACRGL, TPD52, ZNF343, ERBIN, SLC35E3,
PACSIN3, RSPH14, BATF3, MAGEH1, H4C9, ZNF85, ANKLE2, BCAT2, BLCAP, CENPP, OLFML2B, PRPF40A, USP43, MIR423, LOC100268168, NSMCE4A, SLC17A5, CBX6, WDR75, WDSUB1, RGS10, ANXA2R, CR1L, UBE2D3, SCARA3,
MTAP, FAF1, TICAM1, COX10, MUL1, ABL2, EXOSC6, GINS3, PLPBP, STXBP6, RAD54L, UBE2Q2P1, H3C8, GTF2H1, NAIF1, TRPC4, PRXL2C, KIZ, XRCC6, XRCC2, RBBP8NL, CD40, TMX2-CTNND1, LYPD6, GSTCD,
UBR4, TRAPPC4, AGPAT4, UBE2C, PITX3, TDP1, ZNF511, CEP350, ERO1B, ZNF714, ADA, TMA16, SLC25A27, CTNNAL1, MOCS3, TTC8, ZNF697, KCTD13, PPP2R3C, ABI3, SELENOK, SERPINE2, TOP1MT, H2AC16, CREB3L4,
ZBTB37, CDC26, MCM5, HDAC9, RPL26, GRK6, OGFOD1, DENR, ATAD2B, GFOD3P, ERGIC2, FCF1, DPM1, BMAL1, EIF2B1, LLGL1, NEK4, PCNA-AS1, NKAP, RAB35, TMEM59, MTHFSD, RBM11, PALS1, DHX35,
HPS5, RAB1B, RFNG, MAP3K3, MIMS1, DEGS2, AGO1, MIR4256, ANKRD13A, TRMT2B, ESRP1, ATG4D, C8orf33, PDE3A, RPS6KL1, HERC3, MTPAP, TTC3, EML5, PAFAH2, NCBP2, IFT38, GPD1, GOLGA5, MED18,
ZNF569, RIOX2, ABO, VPS37A, RNF207, PAQR8, AGBL4, SYNJ2BP, THAP10, RPUSD1, DHDH, ATXN1L, ZNF391, DENND3, TRAK2, EIF5B, PHF11, EXOC1, ENHO, VRK3, PSAT1, MAP2, TBX20, RNF40, SLC35A5,
CEP89, TRPM7, RNF186, DLG5, ZDBF2, CIDECP1, DMAC2, NFATC2IP, WDR53, LOC645513, NSMCE1, TBC1D7, SLC35F2, DPY19L2, ZMYND11, ANKMY2, RUNDC3B, LNPEP, PAXX, TRAPPC8, MRPS9, CCNYL1, MAN1B1, KPTN, H3C1,
FAM81A, SNORA7A, GNPDA1, IFT27, TAB3, SPCS1, TMEM250, ATAD3B, GPR19, DCBLD2, RBM38, SMOX, LOC145837, C15orf40, CLSPN, VRK2, AASS, FGD3, MAPK8IP3, MICOS10-NBL1, ZNF571, ANKRD37, PPP1R14D, TIGAR, TBC1D16,
MORN2, RPS6KB1, CFDP1, USP49, INPP4B, BROX, SUOX, MRPS21, UBXN6, CALR3, ZNF257, MT1L, WDPCP, RBM12B-AS1, ZNF485, BRCA1, SLC35D4, C18orf32, MIR3960, IFI44L, SGF29, LLPH, RPAP3, GOLGA7, SDE2,
PPM1B, ERCC4, ZNF510, LCLAT1, MGC72080, ZNF334, EPHA3, ATP5PO, NOC3L, VPS50, ABCB7, APEH, TSPAN17, SUGP1, CDKN2B, ABHD5, CD58, ARMH4, ATE1, C2CD3, PPP6R2, NAGPA, COPG2, EMC2, MFAP3L,
KATNIP, RHPN1-AS1, CDC42SE2, CCNQ, TECPR2, TFAP2E, SNX3, STARD9, ELMO2, TMEM67, LEO1, DYNLL1, HTT, DNLZ, PEX6, AGPAT5, LOC646762, TMEM243, PIGZ, RTN1, DHX30, SNX25, ETNPPL, SSH2, RPL39L,
GPAA1, UROS, ANKS4B, BBS1, BBS10, AFAP1L2, TLR3, IGSF9B, ETFRF1, HCG4, ANKHD1, SLC43A1, SH3KBP1, RHCG, TARBP1, EDC3, PLSCR4, TTPA, GOLGA8B, IAH1, CCDC184, NDUFAF6, ZNF564, LOC100288974, PTMA,
MTG2, PLEKHM2, LOC441666, TYK2, TTC12, ST7, MST1R, ZNF513, PARP15, CFAP97, MIR4665, ZNF24, SPINDOC, MAU2, MRPL24, TMEM50B, SENP5, SOWAHD, BABAM1, SMARCE1, SLC33A2, WBP2, H2AC13, KATNB1, SEPHS1,
BTD, MBD4, ATOH7, ZNF620, CR2, COL25A1, PSMD5, MLXIPL, METAP1D, MARCHF5, SLC30A9, ZCCHC2, MARK1, SLC39A13, CCNT2, BAHD1, ZDHHC14, TMEM120B, PRDM2, STX12, NDUFA7, ZNF678, DIMT1, SAV1, RPS6KC1,
BLOC1S5, SLC10A3, TXNL4A, GPR176, NUP54, POGLUT3, DDX19A, HTR1E, SNORA44, FPGT, FBXO27, INKA1, CPTP, ZNF547, BTBD8, RBMXL1, PRDM10-DT, CWC22, PLIN2, PRKACB, HMSD, POLR2B, TRABD, RNF32-DT, UCHL3,
STRIP2, XAB2, PHF5A, R3HCC1, RPL22L1, HILPDA, PBX3, FAM86DP, STAT3, MIMS2, MYO7A, RAB28, MARCHF2, SPAG5, AFTPH, TTLL13, SMARCC2, MKI67, PRIMA1, POLR3F, SNF8, PSMD14, NECAB1, ALG10B, FBXO46,
PKIA, BTF3L4, DOK1, PPCS, IPPK, ICA1L, SH3YL1, UQCR11, MRPS12, CYP26A1, SDSL, TALDO1, WASHC2A, SNORA14B, RFC4, DORIP1, SWT1, CABCOCO1, PRH1-PRR4, ORC5, DPH2, NPL, AHI1-DT, RAD21-AS1, AFG1L,
ADAR, STMP1, SIAH1, H2AC11, TMEM101, KBTBD2, DVL3, EXOSC4, AHSA2P, AUTS2, CLDN1, HEATR5A, SCGB1C1, FDXACB1, SPAG5-AS1, TANGO6, ZNF2, MEAF6, SGCE, MPV17L, ASB7, RASSF3, ZNF461, H2BC5, KLHL5,
ZNF83, SLC39A14, H4C3, KIAA0586, SMG7-AS1, MMP16, WNT1, ZSWIM3, H2AX, NDUFAF7, IKZF5, CCDC6, CDHR5, C3orf38, ZBTB16, SLC9C2, CCT2, SHISA2, TPK1, SLC25A40, BYSL, CDPF1, XPOT, MVD, JOSD2,
BIRC5, FGF18, PLCB1, TCF3, POLR1H, MAPKAPK2, SNAPIN, C19orf12, PCDH7, DENND5A, REEP6, DTL, C16orf46, UBE2D2, CES2, EFCAB12, SYK, NCOA2, P2RX6, RIIAD1, TBC1D2B, TMEM260, NUBP2, PCYT2, CYFIP1,
PIK3CA, COCH, DNAH7, BBS5, USP14, ZNF174, MYO1E, STAT2, INGX, SYNRG, SVIL, PGAP3, DEPDC1, DIPK1A, NCOA7, SEMA4F, ENOX1, PIF1, ATOSA, HNRNPUL2-BSCL2, UBL5, STRADB, C6orf120, PGM2L1, KCNJ16,
PITPNC1, BDNF-AS, ZNF836, CSF2, LRRC8A, TRIM52, ZNF793, JMJD7-PLA2G4B, TEDC2, SNORA21, LINC00115, TCEANC, CEPT1, PLCL1, GOLGA2, C1QTNF2, IL13RA1, SARAF, ZFPL1, WDR24, CCNF, XRN2, IDH3A, POLD2, TOGARAM1,
FAM216A, NCAPD2, ST6GALNAC1, TMEM209, KLHL12, THUMPD2, SAMD8, ZNF862, FZD2, YIPF6, SWI5, TMEM200B, ABLIM3, BCDIN3D, SMC2, LOC728613, ELP3, NDUFV1, ZNF70, PRDX6, RABL3, DDX54, PLEKHG1, DOCK9, ENSA,
CARMIL3, STX8, PTRH1, APBB1, ZNF786, FH, C22orf23, WDR45, LARP7, RAB11FIP3, FAM222B, EXOC7, DESI2, RPS6KA4, BBOF1, TMEM181, ZNF213, KMT2A, ESPL1, FAM24B-CUZD1, SMIM11, VAMP7, PLD3, POLD3, SNHG8,
ZNF432, CHMP1A, UCP2, NSUN7, TUT7, LOC399815, TEAD2, TRRAP, PPP3R1, MRPL55, ATF6, C1orf53, FAH, DNAJB5, CIAPIN1, AHI1, NUMA1, DZIP3, MUM1, AGK, TCEAL3, MICU3, GPR150, EPHB6, ZNF785,
PPP3CA, C4orf36, OXCT1, FKBP2, COQ5, HS2ST1, DOCK8-AS1, TMEM105, TTC28-AS1, STOM, GMPR2, CCNB1, GTF3C5, ULBP3, POLR3E, TARS1, R3HDM1, KICS2, MST1P2, SPECC1, TLDC2, THNSL2, TRIP6, TTLL9, CLN6,
MORC2, DCAF13, FUT9, UBE2Q1, STEAP1, SCARNA2, EHHADH, GATAD1, MOAP1, RTN4IP1, NUDT22, MIEF1, DNM3, COQ3, VDAC3, RABL2B, ZNF502, ESRP2, SHQ1, COX15, TMEM248, CEBPZ, DACH2, APOO, CCDC167,
CEP295, ARMC7, WDFY3, MYH11, MIR132, PRMT9, PDRG1, IFFO2, ERG28, LETMD1, PSMA1, TRMT1L, STAM, C2orf69, MIR3189, KCTD20, DUSP10, ZNF221, SELENOP, BICD2, PELI1, NUSAP1, BTBD10, MAPRE3, MAP9,
SORD, CENPQ, RECQL5, MAML1, LRWD1, ERAL1, PAPOLG, KIF7, KPNA6, MIR3184, RWDD3, ELP4, SNORD45B, PIGS, PARD6B, NDE1, ACVR1C, C9orf163, TOR4A, CNOT2, DNAJC9-AS1, RNF32, ARMH1, NFKBIZ, LOC653486,
CDK16, TMEM18, MTHFD2L, RTTN, PDCD2, SF1, ZMYM4, FBH1, UTP3, ITGAV, SCLY, MRPS27, WIPF2, USP4, DYNC1H1, ATP9B, ZDHHC13, CACTIN-AS1, ASB1, SLC12A9, ZNF781, ROPN1L, TEN1-CDK3, ZKSCAN7, SLC27A2,
MRGBP, PHAF1, VTRNA1-2, TOP6BL, KYAT1, POLR3D, SYNC, MITF, ZNF425, QTRT1, ZNF281, ABCA11P, INO80, UQCRQ, SFXN4, ZNF787, LYRM7, FKTN, ISCA2, SLX4, CNOT6L, ARFGAP2, DNAI7, NUP42, ADD1,
GRK3, PPTC7, PALB2, VBP1, POP4, BCAM, ACTR3C, STARD10, ST6GALNAC2, SPTLC1, ATP10D, FAM220A, EFCAB6, TMEM192, EHD3, ATP6V0D1, PDHA1, LSM10, FAM86C1P, AIDA, ZNF34, SPIN2B, CSRP2, PRC1, YAE1,
EXPH5, UTP14A, H3C6, LOC150776, MPPE1, DNAH14, RRP7A, SNORD49A, HROB, HMBS, NMNAT1, MED16, FN1, ISG20, LRRC41, SUMF2, TMEM141, TMED4, TMPPE, ZFP64, LRRC8C, SLC39A3, ACADM, MID1, ZDHHC9,
PTPRH, GARRE1, CBLC, SLC38A6, TGM2, RPUSD3, DDIT4L, EHMT1, SNORD74, MMACHC, TXNDC5, SCPEP1, MRPS16, GALNT11, METTL6, KIN, ANKRD40, IPMK, TAF5, SBK1, PIGX, ACOT9, SLC8A1, SGO1, LHPP,
CCDC66, THBD, RPS6KA5, ACYP2, TBC1D2, NAP1L5, ATG4C, GPR137B, FAM91A1, OTUD3, TRIM37, PPFIA2, ZNF585A, ANKRD36B, BHMT, URB1, TEF, PIM2, BATF2, NOL7, BCCIP, LOC100130992, CTH, WDR27, VMAC,
EXOSC9, LOC100507250, NF1, LGR5, UBXN7, EPC2, FRRS1, DHX34, SUPV3L1, TTLL5, SLC16A2, RALGAPB, BMS1, PLIN3, ZDHHC8, LLGL2, ZNF7, GLG1, RAP1GDS1, SESN3, MT1G, OSGIN2, UCP1, RGL2, MLF1,
ZNF680, CDH24, ANO10, YPEL3, KLF14, FRZB, NDUFAF8, APOM, RABEPK, CDKN2A, POLR1D, IRF2BP1, CNOT1, SNAP29, ZNF160, HIKESHI, NCKAP5L, TIPARP-AS1, RNFT1, SNX24, ZDHHC18, ITGB1BP1, RAD50, PRXL2B, SRRM1,
SOX5, GPBP1L1, ZBED11, MYRIP, HSPH1, SLC39A1, NDUFS5, MED8, SLC26A2, ABHD12, UBALD1, AXL, RAB2B, SLC5A1, CYB5R5, PRDX3, CLN5, HEATR1, PRR11, CFAP20DC, RRP36, PPP1R35, MORN5, CLIP1, METTL3,
CENPF, PTPN2, CSNK1G1, SBDS, FBXO5, ARHGEF40, QTRT2, TIPIN, ARL2-SNX15, POLR2I, BOLA1, BRCC3, NTPCR, COQ6, AUP1, CARD16, EEF1B2, DNAAF8, FLOT2, CHURC1, CAMKK1, SEMA5A, PDE3B, DDX11L2, RMC1,
DNAAF11, ESS2, NTAQ1, ARL6, TUBA1B, KDM1A, RRM1, LRRC49, ABTB1, HSDL2, DPAGT1, PGM1, MACROD1, CYRIB, MYLK-AS1, MIR1539, ZNF271P, SOCS7, RAET1K, SNPH, TMEM138, MAPKAP1, RND1, RGS2, NIPAL2,
PDE7A, WDR13, PGBD1, DNAJC5B, GMPR, MMS22L, FAM124A, RIC1, MOB4, ZNF37BP, CEP76, ZCCHC18, MIR3197, BAX, SLC4A4, CD9, CLUHP3, ACAT2, POLRMT, ABAT, AOX1, LOC642846, PES1, RAB29, NLN,
NDUFB9, ILF3, GSTO2, PRCC, GRB2, NECTIN1, AP1AR, FBXL9P, SSB, LRRC34, VAV2, LOC100294362, ODAD4, ATRAID, PUF60, PTPN3, USP35, SLC7A6, OTX1, TMEM132A, NOP10, MCMBP, KDM5B, MEX3B, RNF139,
CINP, INTS13, FNTA, NT5C, RO60, ENTPD4, FANCD2, GLT8D1, ABT1, INTS4, SMYD4, MTOR, C6orf52, PFN1, CEP15, GOPC, PDSS2, TKFC, TBC1D32, NUDT6, MIR320A, SEMA7A, MIR718, RAPGEF6, MMAB,
MTTP, TRIM36, ZNF326, MRPS18A, TSSK3, RSPRY1, MCF2L, POLR1F, LOC100289230, DYNLL2, ARRDC2, NDUFS7, USP31, STK33, FAAH2, PSMG1, NME6, KREMEN1, NAA80, PCDH9, BBS7, SNCAIP, INPP5J, RBM15, NUP133,
DMXL1, DPY19L1, TBCB, XTBD1, DNAJC24, TP53I13, MIR4738, CCDC163, ZNF833P, ZNF879, SNORD46, ASCC3, COA5, LRRC8D, GPATCH3, ZSCAN23, LOC554206, ABI2, LOC729506, USP5, MRTFB, WASH2P, BASP1, SMIM8, TTPAL,
LOC642236, PIGN, AXDND1, SLC25A28, PI4K2B, LONRF3, YIPF2, B3GLCT, TRIM45, PLEKHM3, NDC1, MX1, SYVN1, LGMN, SLC26A5, CASC2, NEDD4L, SDHAP2, PDZD11, MAGI2, CLDN7, SLC1A4, ZNF260, WNK4, EPG5,
PSMB1, TMEM14B, HSD17B4, BCAT1, MRPL3, CLIC4, GRK4, GANC, CHM, ST6GALNAC6, ZNF765, CFAP70, NOC2L, ACAD10, DDX49, FBXO3, LOC647323, APLP2, RPP30, RABL2A, MTIF2, HBS1L, CPEB3, POFUT4, DGAT2,
RBBP8, PTPN18, PMAIP1, IDE, RABGAP1L, BNC2, SNORD58A, UFL1, KLHDC10, FAM151B, CLMN, ICAM2, SLC25A19, LRRC8C-DT, SCYL2, TRANK1, CYP51A1, LOC730102, PACC1, ERAP2, DSN1, TMCO1, RHPN1, ZBP1, EXD2,
ANXA7, POLR2C, EXOC2, C19orf25, ETFDH, DDX59, PHOSPHO2-KLHL23, HRCT1, HEMK2, IP6K1, MREG, TIMM8B, KANSL3, GOLT1B, COMMD3-BMI1, TCF25, SYNJ2, ABCD2, FEM1B, GDAP2, VTRNA1-1, ZNF592, ZNF773, TNFRSF11B, NRDC,
COMMD3, PPARA, PIAS4, KIF14, ATF1, KBTBD4, TMEM91, ST3GAL5, PRSS12, MEA1, HYAL3, DUSP18, FAM156A, POLA1, HSPA6, MEOX2, GRWD1, ACO2, SLC39A6, TIMM29, PLS1, SMC6, ZFP90, DDX11, CDC123,
GASK1A, EIF3G, SUMO1, COA4, MON1B, STRN, CANX, TUFM, ARIH2OS, MRPL58, KCTD19, NSMCE3, SV2C, NALF1, RNGTT, PMP22, CA5B, RPAP2, NOG, LRRIQ1, CEP170, YDJC, DYNLRB2, INTS1, IRAK1BP1,
C10orf105, CHLSN, SLC25A16, THUMPD3, CREB1, IDH3B, NUDT2, CNST, SLC9B1, LRRC8E, CLN3, H1-0, IRF5, ITPRIPL2, RECQL, ITSN1, NOL11, CC2D2B, RSPH3, POLR1C, ATP5PF, PTGR2, QNG1, RETREG1, CCT3,
RRAGB, TRIM59, PPP4R3A, PSPC1, MAP2K7, RASGEF1B, LRRC75B, TOMM22, MRPL37, PHKB, SLC15A3, ARHGAP11A, TSPAN2, CSNK1G2, CCDC97, CHST2, NR2C1, HGS, KCNC4, KIF20B, GTF3C6, ZBED5, CRAT, STYX, PPP1R42,
UBQLN4, TRIM14, LGALS9C, LVRN, KATNAL2, MIR4754, IMMP2L, BKGD, METTL14, LRRCC1, KDF1, ZMYM5, ZSCAN30, SNHG9, SPATA32, ZNF77, CSNK2A2, RBM45, AMACR, ANKRD44, KPNA5, EFCAB7, UNC50, HNRNPD, CENPH,
LOC283922, PURG, SV2B, UBE2M, COL8A1, ATR, NAPG, LSM14B, LCA5, MOSMO, NDUFA13, CLSTN1, ARL2, RING1, SP140L, ITGB5, IFIH1, VTI1A, KIAA0232, RNMT, LOC283299, CABLES2, GEN1, ATP5ME, KIAA1328,
INO80E, TBR1, CCNE2, CCDC191, SMG1, GNMT, SAE1, GLYATL1, CCDC117, TSGA10, HPDL, PLK4, LOC643339, SMIM13, NOL9, MTMR9, LOC100506083, SUPT6H, VAX2, VPS25, HSD17B2, ZC2HC1A, ZNHIT6, MIR203A, RPS28,
TRERF1, VASH1, POLB, ADGRL1, PTK2B, KCTD7, SLC25A42, PRPS1, PLS3, SDHAP1, FTSJ3, ZNF540, TSR2, C1orf220, CXADR, C5orf15, BICD1, MNX1, LYRM4, DGKG, TIMMDC1, MIR4482, TMEM139, FKRP, LOC643733,
ZCCHC17, COX5A, TMEM201, TMEM41A, RTL10, DCLRE1A, BAG4, UCK1, TRIM6-TRIM34, VTA1, TMEM167A, DUSP3, NDUFAF2, FHIP2B, TCTN1, ALKBH1, CENPN, MIR2861, APBB1IP, CLCN7, FXYD1, THOC2, TMEM126B, TOMM34, MATCAP1,
DHRS13, BEND5, RPS5, LRFN3, PEX3, AFAP1, ELOA, MIR3649, H2BC9, PHKA1, MROH8, ZNF385B, DCDC1, DNAJC27, FMC1, NUDT5, GPATCH2, CIMAP3, RAD9A, L3MBTL1, METTL1, IDH3G, PCGF6, FAM114A2, RALBP1,
UBAP2, EPB41L5, DZANK1, PDCD5, LIN7C, SEC14L1, H1-10, THAP2, SOD2, ZFP1, TRPT1, ERGIC3, SPHK1, ERMAP, RELL1, ZNF26, JPX, MVB12A, SMURF2, LOC148413, GNAZ, ALCAM, LIG1, PDCD7, NEDD4
